Organism: Homo sapiens
Source: miEAA, miRWalk GO mature

microRNAs (39):
hsa-miR-197-3p, hsa-miR-16-5p, hsa-let-7d-5p, hsa-miR-23a-3p, hsa-miR-760, hsa-miR-18a-3p, hsa-miR-941, hsa-let-7b-5p, hsa-let-7f-5p, hsa-let-7c-5p, hsa-miR-26b-5p, hsa-let-7e, hsa-miR-124-3p, hsa-let-7e-5p, hsa-miR-484, hsa-miR-34c-5p, hsa-let-7c, hsa-miR-34a-5p, hsa-miR-98-5p, hsa-miR-204-5p, hsa-miR-100-5p, hsa-let-7b, hsa-let-7a-5p, hsa-miR-185-5p, hsa-miR-92a-3p,
hsa-miR-34b-3p, hsa-let-7g-5p, hsa-miR-193b-3p, hsa-miR-26a-5p, hsa-miR-125b-5p, hsa-miR-370-3p, hsa-miR-7-5p, hsa-let-7g, hsa-miR-615-3p, hsa-miR-455-3p, hsa-miR-149-5p, hsa-miR-30c-5p, hsa-miR-505-3p, hsa-miR-30b-5p

microRNA set: GO0031492 nucleosomal dna binding
